# Ddx5 (DEAD box helicase 5)

Organism: Mus musculus
Source: RegNetwork

Targets (17):
Creb3l4, Cul3, Epop, Hnrnpa2b1, Npm1, Nupr1, Rara, Runx2, Smad1, Smad2, Smad3, Smad4, Smad7, Smarca4, Snai1, Tbp, Tcf3
